Organism: Rattus norvegicus
Source: Gene Ontology annotations
Aspect: cellular component
Evidence codes: IBA biological aspect of ancestor; ISO sequence orthology

Genes annotated directly (3):
- Ercc4 (ERCC excision repair 4, endonuclease catalytic subunit): part of, IBA; ISO
- Ercc4l1 (excision repair cross-complementing rodent repair deficiency, complementation group 4-like 1): part of, IBA
- Ercc1 (ERCC excision repair 1, endonuclease non-catalytic subunit): part of, ISO

GO term: nucleotide-excision repair factor 1 complex
One of several protein complexes involved in nucleotide-excision repair; possesses DNA damage recognition and endodeoxynuclease activities. In S. cerevisiae, it is composed of Rad1p, Rad10p, and Rad14p; in human the subunits are ERCC4/XPF, ERCC1 and XPA, respectively.
Identifier: GO:0000110
Synonyms: NEF1 complex; XPA-ERCC1-ERCC4 complex
Parent terms: is a nucleotide-excision repair complex
